# biofilm matrix disassembly

Organism: Mus musculus
Source: Gene Ontology annotations
Aspect: biological process
Evidence codes: IEA electronic annotation; ISO sequence orthology; ISS sequence or structural similarity

A process that results in the disassembly of a biofilm matrix.

Genes annotated directly (1):
- Ctsg (cathepsin G): involved in, ISS; IEA; ISO

Identifier: GO:0098786
Parent terms: is a extracellular matrix disassembly; is a biofilm matrix organization
